postsynaptic density organization
Homo sapiens, Harmonizome dataset GO Biological Process Annotations 2023

A process that results in the assembly, arrangement of constituent parts, or disassembly of a postsynaptic density, a region that lies adjacent to the cytoplasmic face of the postsynaptic membrane at excitatory synapse. (Gene Ontology, GO_0097106)

Link: http://amigo.geneontology.org/amigo/term/GO_0097106
Set type: biological process
Association: gene-biological process associations from curated gene annotations
Measurement: association by literature curation

Genes (8):
LRRC4 NLGN1 NLGN2 NRXN1 NRXN2 PTEN SHANK3 TMEM108
